VRK2 IDG kinase ARCHS4 coexpression
Homo sapiens, Enrichr library ARCHS4 IDG Coexp

Set type: genes whose expression correlates most with the named gene across public RNA-seq samples
Resource: http://amp.pharm.mssm.edu/archs4

Genes (299):
HNRNPA1P9, CCT8, SELENOF, MAK16, CTSC, SENP5, DNAJC3, GPN3, ZSCAN30, PTRH2, TMX1, LSM5, PRMT3, MYL12A, PSTPIP2, EEF1A1P25, PSMB6, RAP1B, PSMD12, CKLF, RPS3AP50, NPM1P23, ZCCHC7, EIF3E, CHEK2,
EIF3M, SFR1, BNIP2, SAMD9L, GNG5, PRIMPOL, RP11-234B24.6, HSPD1P7, MTHFD2, ANP32E, EPHA3, RSU1, WDR43, CENPC, LEPROT, WRN, DCAF13, HSPD1P5, PSMB8, ATIC, CEBPZ, CMC1, PRPF40A, DHFRP1, DKC1,
HLA-DRA, POMP, HTATIP2, TPMT, CWC22, POTEKP, DPM2, VPS29, FANCL, GLIPR1, ANXA7, NIP7, TOPBP1, MRPL39, CMTM6, PARPBP, RPA3, CIP2A, LSM3, GGCT, CDK7, TIMM10, NMI, DNAJC9, AK6,
NPM1P21, G3BP1, PUM3, ZBED8L, RP11-500M8.7, ZNF267, MOB1A, HLA-DQA2, EAF2, ARHGAP15, PLEK, RSL1D1, PSMG1, FANCB, SELENOT, H2AZ1, MRPL47, SNRPCP4, PRIM1, NIT2, NUDCD1, RAP2C, MIS18BP1, CDV3, BAZ1A,
CASP6, MPP1, PSMA4, RBBP8, B2M, TIMM23, SUMO1, TBL1XR1, GTF3C6, DAPP1, C1GALT1, EPRS1, ARPC2, EIF4E, SET, PCLAF, PPA2, BET1, PYCARD, GMNN, MMADHC, GTPBP4, TIPIN, BTK, BAG4,
PRDX1, DLD, CD40, HAUS6, DAD1, KIF20B, FASTKD2, ACTL6A, NPM1, SLC9C2, SNX2, DSE, EIF2S1, SEC61B, DERA, GRPEL1, RPL5, RRP15, RP11-64K7.1, ATG5, ZC3H15, MRPL16, ZWINT, PSMA3, SRSF7,
PSMG2, SAMD9, C11orf58, UNC5D, BUB3, ARL5A, CENPU, MAD2L1, NBN, VAMP8, COMMD3-BMI1, BOD1L1, PSME2, CDC123, SNX5, RP1-273G13.2, TAF9, EEF1A1P4, JAK2, HAT1, EIF2S3, PRPS2, ARPC3, MIER1, UBE2L3,
SSR1, PHACTR2, SNRPG, MAGT1, IFIH1, PCNP, MRPL1, CAPZA1, SKAP2, ORC5, NPM1P36, MRPL14, CEP295NL, CINP, NIFK, BRIX1, SRP19, RP11-173A8.2, CIAO2A, TREX1, BMP2KL, RPS4XP5, WDR36, RPF2, ATP6V0E1,
SNAP23, EEF1E1, CD58, EPSTI1, LSM12, ANAPC15, SP140, NOP58, DENR, RPA2, SNW1, NUP37, DCUN1D1, HELLS, AC006116.20, XRCC5, PTBP3, IL15RA, REST, KCNH7, DNTTIP2, HSPE1-MOB4, RAB11A, TPM3, CLEC2D,
RBM48, PIP4K2A, OSTC, INTS13, MFSD1, PDCD10, HACL1, TRMT10C, MRPS14, ADSL, NUP50, OSTF1, PSMA5, DPM1, GSTO1, CNBP, PARK7, POLK, SLC25A5, RAB8A, CDC40, SNRPA1, FGFR1OP2, TXNDC9, NOP10,
RP5-1173I20.1, COMMD8, HACD4, MCM10, SDHD, RP1-159M24.1, PSMA1, ZFAND1, GLRX2, HLA-DPA1, LRR1, APOBEC3B, PSMA2, LY86, MCOLN2, CUL5, CENPN, ABCE1, CLIC2, THAP8, RCL1, ETV6, ATG3, LTV1, LYPLA1,
EDEM1, EXOSC8, DNAJC15, NPM1P6, MAGOHB, HPRT1, SSB, STYX, TOMM5, CEP57L1, UCHL3, RP11-325P15.1, TMEM50A, MRPL13, PAK1IP1, VRK1, ARF6, ABRACL, LAP3, TRMT13, WDR12, PRDX3, NOP16, SKA3
